Phenotype: abdominal posterior ventral multidendritic neuron vdap
Species: Drosophila melanogaster
Database: FlyBase phenotype annotations (phenotypic class, or the anatomical structure affected)
Description: Larval class I multidendritic neuron with its soma located relatively posteriorly in the ventral (v) part of a ventral sensory cluster of an abdominal segment (Grueber et al., 2002; Orgogozo and Grueber, 2005). It is a proprioceptor neuron (Heckscher et al., 2015). It fasciculates with branch c of the abdominal segmental nerve (SNc) (Campos-Ortega and Hartenstein, 1997). It has strong outputs to Jaam2 (Heckscher et al., 2015). It does not persist into the adult stage (Shimono et al., 2009).
Identifier: FBbt:00002525
Synonyms: vpda
Parent terms: is a larval abdominal ventral cluster group multidendritic neuron; is a larval multidendritic class I neuron; is a proprioceptive sensory neuron

Genes whose perturbation gives this phenotype (2):
- ab (abrupt): ab<26> PMID:15363393; ab<clu-1> PMID:15363392; ab<KG05262> PMID:15363393; 2 more
- ena (enabled): ena<46> PMID:16003769; ena<GC1> (somatic clone) PMID:16003769
